Organism: Canis lupus familiaris
Source: Gene Ontology annotations
Aspect: biological process
Evidence codes: IBA biological aspect of ancestor; IEA electronic annotation

Genes annotated directly (3):
- SLC25A23 (solute carrier family 25 member 23): involved in, IBA
- SLC25A41 (solute carrier family 25 member 41): involved in, IBA; IEA
- LOC490131 (calcium-binding mitochondrial carrier protein SCaMC-1-like): involved in, IBA

Genes annotated directly: involved in, IEA (5):
- SLC17A9 (solute carrier family 17 member 9)
- SLC25A17 (solute carrier family 25 member 17)
- SLC25A4 (solute carrier family 25 member 4)
- SLC25A42 (solute carrier family 25 member 42)
- SLC35B1 (solute carrier family 35 member B1)

Further genes annotated to more specific terms (4):
A0A8I3Q5C3, SLC25A31, SLC25A5, SLC25A6

GO term: ADP transport
The directed movement of ADP, adenosine diphosphate, into, out of or within a cell, or between cells, by means of some agent such as a transporter or pore.
Identifier: GO:0015866
Parent terms: is a purine ribonucleotide transport; is a adenine nucleotide transport
Child terms with annotated genes: mitochondrial ADP transmembrane transport (6)
